IBANDRONATE SODIUM
Homo sapiens, DSigDB

Evidence: approved drug, PubChem bioassay activity

Targets (1):
- FDPS (farnesyl diphosphate synthase)
